GO term: urokinase plasminogen activator receptor activity
Species: Sus scrofa
Database: Gene Ontology annotations
Description: Combining with the urokinase plasminogen activator to initiate a change in cell activity.
Identifier: GO:0030377
Synonyms: U-plasminogen activator receptor activity; uPAR; urokinase plasminogen activator receptor
Parent terms: is a signaling receptor activity
Aspect: molecular function
Evidence codes: IEA electronic annotation

Genes annotated directly (1):
- PLAUR (plasminogen activator, urokinase receptor): enables, IEA
